# BL3609 (MAZ)

Organism: Homo sapiens
Source: Harmonizome dataset NURSA Protein Complexes
Set type: protein complex
Association: protein-protein complex associations by identification of protein in complex recovered using IP-MS
Measurement: protein complex by immuno-precipitation followed by mass spectrometry

Genes (138):
ACTBL2, ACTG1, ACTG2, ADPRS, AHNAK, ALYREF, API5, ARFGEF2, ARID2, ATP2A1, C4B, CAD, CCAR2, CCDC91, CCT2, CLTC, CRBN, DDB1, DDX21, DDX41, DHX15, DHX9, DIDO1, DSG1, DSP,
DYNC1H1, EBNA1BP2, EEF1A1, EEF1A2, EFTUD2, EIF4A2, EIF4G2, ELOA, ENDOG, EXOSC10, EXOSC4, EXOSC5, EXOSC7, EXOSC9, FASN, FLNA, GTF2I, GTF3C1, HNRNPR, HNRNPU, HNRNPUL1, HP1BP3, HSP90AA1, HSP90AB1, HSPA1B,
HSPA1L, HSPA2, HSPA5, HSPA6, HSPA8, HSPA9, HSPB1, ICE1, ILF3, INTS5, IPO8, KHSRP, LMNA, MATR3, MAZ, MDC1, MKI67, MTA3, MTREX, MYH11, MYH9, NAT10, NEXN, NIBAN2, NPM1,
NUCLEOLIN, NUMA1, PARP1, PBRM1, PCBP1, PCMT1, PDS5A, POLR2E, POP1, PPP2R3B, PRKDC, PRPF8, PRRC2A, RBM39, RBMX, RFC3, RIF1, RPL10A, RPL11, RPL15, RPL19, RPL21, RPL24, RPL7, RPL7A,
RPL9, RPLP0, RPS3, RPS4X, RPS8, RPS9, RSBN1L, RUVBL2, SF3B3, SMARCA4, SMARCC2, SNRNP200, SRRM2, SYNCRIP, THUMPD1, TMPO, TOP2A, TPR, TRIM28, TRIP13, TUBA1C, TUBA3E, TUBB, TUBB2A, TUBB4B,
TUBB6, TUBB7P, U2AF2, UBA52, UBR5, USP39, VIM, WAPL, WDR36, WDR5, XRCC5, XRCC6, YBX1
